Organism: Homo sapiens
Source: Harmonizome dataset HMDB Metabolites of Enzymes
Set type: metabolite
Association: protein-metabolite associations by manual literature curation
Measurement: association by literature curation

Genes (34):
- CPT2 (carnitine palmitoyltransferase 2)
- PNLIPRP2 (pancreatic lipase related protein 2 (gene/pseudogene))
- PNLIP (pancreatic lipase)
- P4HB (prolyl 4-hydroxylase subunit beta)
- MGLL (monoglyceride lipase)
- CES1 (carboxylesterase 1)
- PNPLA3 (patatin like domain 3, 1-acylglycerol-3-phosphate O-acyltransferase)
- LIPA (lipase A, lysosomal acid type)
- LPL (lipoprotein lipase)
- DGAT1 (diacylglycerol O-acyltransferase 1)
- APOA1 (apolipoprotein A1)
- PNPLA4 (patatin like domain 4, phospholipase and triacylglycerol lipase)
- APOA4 (apolipoprotein A4)
- APOB (apolipoprotein B)
- APOA5 (apolipoprotein A5)
- LIPF (lipase F, gastric type)
- MOGAT2 (monoacylglycerol O-acyltransferase 2)
- CEL (carboxyl ester lipase)
- LIPC (lipase C, hepatic type)
- CETP (cholesteryl ester transfer protein)
- PNLIPRP1 (pancreatic lipase related protein 1)
- CD36 (CD36 molecule (CD36 blood group))
- MOGAT1 (monoacylglycerol O-acyltransferase 1)
- APOC3 (apolipoprotein C3)
- CPT1B (carnitine palmitoyltransferase 1B)
- MTTP (microsomal triglyceride transfer protein)
- SLC27A1 (solute carrier family 27 member 1)
- CPT1A (carnitine palmitoyltransferase 1A)
- DGAT2 (diacylglycerol O-acyltransferase 2)
- LIPE (lipase E, hormone sensitive type)
- LIPG (lipase G, endothelial type)
- APOE (apolipoprotein E)
- MOGAT3 (monoacylglycerol O-acyltransferase 3)
- PLB1 (phospholipase B1)

Set: TG(20:1(11Z)/o-18:0/20:3n6)
Link: http://www.hmdb.ca/metabolites/HMDB50858
